Set: MP_ABNORMAL_RESPONSE_TO_NOVELTY
Species: Mus musculus
Database: MSigDB 2026.2.Mm, Mammalian Phenotype Ontology
Description: alteration in amount of exploration/investigation of a novel object, situation or environment
Exact source: MP:0003107

Members (792):
Aaas, Abca2, Abcd4, Abhd13, Abhd17c, Abhd4, Abl2, Ablim3, Acaa2, Acad8, Acmsd, Acot3, Acsm1, Actl6a, Actr5, Adcy2, Adcy3, Adcyap1, Adgrb1, Adh5, Adipor1, Adk, Adnp2, Adora1, Adora2a,
Adra1b, Agtr2, Aldh2, Alg6, Als2, Ankle2, Ankrd65, Ap1s2, Ap4e1, Apba2, Apoe, App, Aqp1, Areg, Arf4, Arg2, Arhgap32, Arhgap44, Arhgef10, Arhgef6, Arhgef9, Arid1b, Arih1, Arl2bp, Armcx1,
Arsg, Art1, Arx, Asb7, Aspa, Aspscr1, Atad2b, Atg2b, Atn1, Atp13a2, Atp13a3, Atp1a1, Atp1a2, Atp1a3, Atp2b1, Atp6v0b, Atp6v1b1, Atp6v1c1, Atp8b1, Atp9a, Atpaf1, Atxn1, Atxn3, Atxn7l1, AU040320,
Auts2, Bace1, Bach2, Baiap3, Barx1, Baz1a, Bbs4, Bccip, Bcl2l15, Bdnf, Bex3, Bltp2, Bmp10, Bmp3, Bnc2, Bnip1, Bnipl, Bok, Bpifb4, Brinp1, Bzw2, C2cd2l, C7, C8a, Cabp1,
Cacna1b, Cacna1c, Cacna1g, Cacna2d1, Cacng8, Cadps2, Calm1, Camk2a, Camkv, Canx, Capn12, Capza2, Casp6, Cav1, Cbarp, Cbr3, Ccdc124, Ccdc14, Ccdc141, Ccdc88a, Ccdc9b, Ccnt1, Cct3, Cd5l, Cdc27,
Cdh18, Cdh2, Cdh23, Cdk12, Cdk5rap3, Cdk8, Cdkal1, Cdyl2, Cecr2, Celf6, Cenpt, Cerkl, Cers1, Cers5, Cers6, Cfap418, Cfap57, Champ1, Chchd10, Chl1, Chn1, Chp2, Chrd, Chrna4, Chrnb2,
Chst14, Cib3, Cited4, Ckb, Ckmt1, Clcn1, Clcn3, Clock, Clptm1, Clptm1l, Cnih2, Cnksr2, Cnr1, Cnrip1, Cntnap2, Coa8, Col6a5, Colec10, Comt, Cox4i1, Cox7a2l, Cpe, Cplx2, Crip3, Crocc,
Crtc1, Crx, Cry1, Crybg1, Csmd3, Csnk1g1, Cstdc2, Cth, Ctsa, Ctsm, Cttnbp2, Cul3, Cx3cl1, Cyb561, Cyb5d2, Cyp19a1, Cyp21a1, Cyp27b1, Cyp4b1, Cyp7a1, Cyrib, Cystm1, D16Ertd472e, D630045J12Rik, Dapl1,
Dbn1, Dcaf11, Dcaf12, Dcaf5, Ddx24, Dennd5b, Depdc1a, Dgkb, Dguok, Dhx16, Disc1, Dlat, Dlgap1, Dlgap4, Dnajb3, Dnajc30, Dnajc5b, Dnal4, Dnmt1, Dnmt3a, Dolk, Dpp9, Drd1, Drd2, Drd3,
Drd4, Dscaml1, Dtnbp1, Dtx1, Dync1li1, Dytn, Ebna1bp2, Eef2k, Efna3, Eftud2, Ehmt1, Eif2a, Eif4a2, Eif4g1, Elapor1, Elfn1, Elmod2, Elovl4, Elovl5, Elovl6, Enpp1, Epb41l1, Epdr1, Ephb1, Ephb2,
Erc2, Ercc2, Espn, Esr2, Exoc1, Eya3, F2, Fads1, Fam120a, Fam161a, Fam3b, Fam53c, Fancm, Fbxo9, Fcsk, Fer, Fgd3, Fgf23, Fgfr2, Fhip1b, Fmr1, Fndc3a, Fnip1, Focad, Fosb,
Foxd4, Foxe3, Foxp2, Foxred2, Fpr3, Frmd3, Frmd5, Frrs1l, Ftl1, Fuca1, Fyn, Fzd1, Gabra1, Gabra2, Gabrb2, Gabrb3, Gad2, Gal3st1, Garem2, Gars1, Gatad2b, Gatm, Gbx1, Gdf5, Gigyf1,
Gigyf2, Glrb, Gm15551, Gm5134, Gnal, Gnao1, Gnas, Gnb1l, Gpr141b, Gpr153, Gpr88, Gprasp2, Gria1, Gria2, Gria4, Grid2, Grin1, Grin2a, Grm1, Grm8, Grn, Gsg1l, Gsk3a, Gsk3b, Gsta4,
Gtf2i, Gtf2ird1, Gtpbp2, Haao, Hcn1, Hdac1, Hdc, Hdgfl3, Hecw1, Hexb, Hfe, Hgsnat, Hhatl, Hif1an, Hipk2, Hivep2, Hlcs, Hmga2, Hnrnpc, Hnrnph2, Hormad2, Hprt1, Hrh1, Htr2c, Htr4,
Htr5a, Htt, Idua, Ifit1bl2, Ifng, Igf2bp1, Igsf9b, Il17ra, Il18rap, Il1rapl1, Il21r, Il2ra, Il33, Ipo7, Ipo8, Iqgap1, Iqsec2, Isca1, Itch, Itsn1, Itsn2, Jak3, Kcna6, Kcnb1, Kcnb2,
Kcnd3, Kcnj10, Kcnj11, Kcnj15, Kcnj6, Kcnq2, Kcnq3, Kcnt1, Kdm3b, Kif1b, Kif3b, Kifc1, Klhl17, Kmo, Kng2, Kptn, Krt8, Krt86, Ky, Kynu, L2hgdh, Lama1, Lamp5, Lbr, Lcorl,
Lep, Lepr, Lifr, Lin28b, Lnpep, Lrit3, Lrrc7, Lrrn1, Lrrtm1, Lrtm2, Lsamp, Maged1, Man2b1, Map1b, Map6, Mapk11, Mapk8ip2, Mapt, Marchf6, Maz, Mbd5, Mboat2, Mdh1, Mecp2, Med25,
Med4, Mettl14, Mfng, Mgat1, Mgst2, Miga2, Minar2, Mir203, Mir501, Mir592, Mllt6, Mmaa, Mon1a, Morc3, Mpst, Mrgprb2, Mrps12, Mrps5, Msi2, Mstn, mt-Nd6, Mtif3, Mto1, Mybpc3, Myg1,
Myh1, Mylip, Myo10, Myt1l, Nab2, Nae1, Nars2, Nat8l, Nav2, Ncam2, Ncoa7, Ncor1, Ncs1, Ndufaf5, Nectin4, Nedd4l, Nemp2, Neurod2, Nexmif, Nfix, Nhs, Nipal3, Nlgn3, Nono, Notch3,
Notum, Npas3, Npc1, Nphp1, Nps, Npy, Npy1r, Nr2e1, Nr2f1, Nrg3, Nrsn1, Nrxn2, Nsd3, Ntan1, Ntrk1, Ntrk2, Nxn, Opa1, Opalin, Ophn1, Oprl1, Otub1, P2rx2, P2rx5, Pah,
Pak2, Pank2, Parp4, Parp8, Pbx3, Pcdha2, Pcsk9, Pdcd6ip, Pde10a, Pde1b, Pde4b, Pebp1, Pex19, Pfdn1, Pfn2, Pgam5, Pgap4, Phf6, Pianp, Pigk, Pip5k1c, Pitx3, Pkd2l2, Pkn2, Pla2g6,
Plaat5, Plat, Plau, Plaur, Plcb4, Plcd4, Plppr5, Plxna4, Poc5, Pogz, Ppfia3, Ppfia4, Ppie, Ppl, Ppp1r2, Ppp1r9b, Ppp2r5c, Ppp4r2, Ppt1, Pqbp1, Pramel1, Prdm12, Prdm5, Prg4, Prkaa2,
Prkag2, Prkn, Prmt8, Prrt1, Prss2, Prss55, Pspc1, Pstpip2, Ptchd1, Ptms, Ptprf, Qki, Rab11fip4, Rab39b, Rab3gap1, Rab3ip, Radil, Ralbp1, Ralgapa1, Rapgef2, Rasa3, Relch, Retreg1, Rfxank, Rgs14,
Rgs7, Rhoq, Rimklb, Rimoc1, Rnf10, Rnf115, Rnf135, Rnf223, Rnf44, Rogdi, Rorb, Rps20, Rps23rg1, Rtl4, Rtn4r, Rtraf, Rufy4, Rybp, S100a1, Satb1, Scn1a, Scn2a, Sema3f, Serac1, Serpini1,
Sertad3, Setd2, Sez6l, Sfxn1, Sgsh, Sh3gl2, Sh3kbp1, Sh3rf1, Sh3rf2, Shank1, Shank2, Shank3, Shisa7, Sipa1l1, Sirt4, Slc10a5, Slc12a6, Slc17a5, Slc17a8, Slc18a2, Slc1a1, Slc1a4, Slc24a3, Slc25a1, Slc25a15,
Slc2a5, Slc44a3, Slc46a3, Slc4a10, Slc4a1ap, Slc5a5, Slc6a1, Slc6a3, Slc6a4, Slc6a7, Slc8b1, Slc9a1, Slc9a9, Slitrk2, Slitrk4, Snap25, Snap91, Snhg14, Snx14, Son, Sorbs2, Sox21, Sp4, Spart, Spg11,
Spn, Spock3, Sppl3, Sptb, Srbd1, Src, Srgap3, Srpx2, Sstr2, St8sia2, Stard10, Stim1, Ston2, Stt3b, Stub1, Stx16, Stx1a, Stxbp1, Stxbp5, Sun2, Supt16, Susd4, Svbp, Syk, Sypl1,
Syt9, Tafa3, Tanc2, Taok1, Tbc1d30, Tbc1d7, Tbck, Tbr1, Tbx1, Tbx22, Tcf20, Tdp1, Tenm1, Tent5a, Tex36, Tg, Thnsl2, Thoc6, Thra, Tiam1, Tlr13, Tlr3, Tm4sf20, Tmed6, Tmem14a,
Tmem176a, Tmem216, Tmem240, Tmem59, Tmem67, Tmod2, Tmprss6, Tnc, Tomt, Tor1a, Tor3a, Tox2, Tox3, Tpgs2, Tph2, Tpp1, Tppp, Tram1, Trappc9, Trarg1, Trex1, Trf, Trh, Trib2, Trim61,
Trim66, Trim67, Trmt1l, Trp53inp2, Trpc1, Tsc2, Tspan7, Ttbk1, Tti2, Ttl, Ttll13, Ttll4, Tuba1a, Tube1, Tubg1, Tusc2, Txlna, Tyw1, Ubac2, Ube3a, Ube3c, Ubn2, Ubqln2, Ubqln4, Unc45a,
Unc80, Uqcrc1, Uroc1, Usp29, Usp31, Usp38, Usp54, Vamp4, Vdr, Vgf, Vldlr, Vps13b, Vrk3, Wars1, Wasf1, Wdhd1, Wdr45, Wee2, Wfs1, Wwox, Xkr4, Xrcc5, Ykt6, Ywhaz, Zbed4,
Zbtb12, Zc2hc1a, Zdhhc8, Zfhx2, Zfhx4, Zfp219, Zfp280c, Zfp282, Zfp39, Zfp451, Zfp503, Zfp710, Zfyve19, Zgrf1, Zhx3, Zmiz2, Zyg11b
